development of primary male sexual characteristics
Canis lupus familiaris, Gene Ontology annotations

The process whose specific outcome is the progression of the primary male sexual characteristics over time, from their formation to the mature structures. The primary male sexual characteristics are the testes, and they develop in response to sex hormone secretion.

Identifier: GO:0046546
Parent terms: is a development of primary sexual characteristics; part of male sex differentiation
Child terms with annotated genes: male gonad development (51)
Aspect: biological process
Evidence codes: IBA biological aspect of ancestor; IEA electronic annotation

Genes annotated directly (2):
- AMH (anti-Mullerian hormone): involved in, IBA
- LHFPL2 (LHFPL tetraspan subfamily member 2): involved in, IEA

Further genes annotated to more specific terms (51):
- A0A8I3N5M8
- A0A8I3NGL4
- A0A8I3QCN3
- A0A8I3S364
- A0A8I3S664
- ACE (angiotensin I converting enzyme)
- ADAM18 (ADAM metallopeptidase domain 18)
- ADAM1A (ADAM metallopeptidase domain 1A)
- ADAM2 (ADAM metallopeptidase domain 2)
- ADAM20 (ADAM metallopeptidase domain 20)
- ADAM21 (ADAM metallopeptidase domain 21)
- ADAM29 (ADAM metallopeptidase domain 29)
- AR (androgen receptor)
- BIK (BCL2 interacting killer)
- COL9A3 (collagen type IX alpha 3 chain)
- DNAAF11 (dynein axonemal assembly factor 11)
- FGF9 (fibroblast growth factor 9)
- FSHR (follicle stimulating hormone receptor)
- GATA1 (GATA binding protein 1)
- GATA3 (GATA binding protein 3)
- GATA4 (GATA binding protein 4)
- GATA6 (GATA binding protein 6)
- GJA1 (gap junction protein alpha 1)
- ING2 (inhibitor of growth family member 2)
- INHBA (inhibin subunit beta A)
- KIT (KIT proto-oncogene, receptor tyrosine kinase)
- KITLG (KIT ligand)
- LHCGR (luteinizing hormone/choriogonadotropin receptor)
- LOC119869018 (disintegrin and metalloproteinase domain-containing protein 29-like)
- LOC119872887 (disintegrin and metalloproteinase domain-containing protein 20-like)
- LOC119876498 (disintegrin and metalloproteinase domain-containing protein 21-like)
- LOC119877581 (disintegrin and metalloproteinase domain-containing protein 1a-like)
- LOC475575 (A disintegrin and metallopeptidase domain 3-like)
- LOC482849
- LOC486076 (disintegrin and metalloproteinase domain-containing protein 20)
- LOC607729 (A disintegrin and metallopeptidase domain 3-like)
- NKX3-1 (NK3 homeobox 1)
- RAB13 (RAB13, member RAS oncogene family)
- RARA (retinoic acid receptor alpha)
- REN (renin)
- SIX4 (SIX homeobox 4)
- SOX9 (SRY-box transcription factor 9)
- SRD5A1 (steroid 5 alpha-reductase 1)
- SRD5A2 (steroid 5 alpha-reductase 2)
- TFAP2C (transcription factor AP-2 gamma)
- TGFB2 (transforming growth factor beta 2)
- UTF1 (undifferentiated embryonic cell transcription factor 1)
- WNT2B (Wnt family member 2B)
- WNT5A (Wnt family member 5A)
- WT1 (WT1 transcription factor)
- ZFP42 (ZFP42 zinc finger protein)
